Organism: Pseudomonas aeruginosa PAO1
Source: iModulonDB, dataset precise411
Method: independent component analysis of an RNA expression compendium
Expression variance explained: 0.67%

Member genes:
- nirN (PA0509): cytochrome C [Energy production and conversion]
- PA0510: uroporphyrin-III C-methyltransferase [Coenzyme transport and metabolism]
- nirJ (PA0511): heme d1 biosynthesis protein NirJ [Energy production and conversion]
- PA0512: heme d1 biosynthesis protein NirH [Transcription]
- PA0513: heme d1 biosynthesis protein NirG [Transcription]
- nirL (PA0514): heme d1 biosynthesis protein NirL [Transcription]
- PA0515: heme d1 biosynthesis protein NirD [Transcription]
- nirF (PA0516): heme d1 biosynthesis protein NirF [Function unknown]
- nirC (PA0517): cytochrome c55X [Energy production and conversion]
- nirM (PA0518): cytochrome C-551 [Energy production and conversion]
- nirS (PA0519): nitrite reductase [Energy production and conversion]
- nirQ (PA0520): denitrification regulatory protein NirQ [Function unknown]
- PA0521: cytochrome C oxidase subunit [Energy production and conversion]
- PA0522: hypothetical protein [Function unknown]
- norC (PA0523): nitric oxide reductase subunit C [Energy production and conversion]
- norB (PA0524): nitric oxide reductase subunit B [Energy production and conversion]
- PA0525: denitrification protein NorD [Inorganic ion transport and metabolism]
- PA0526: hypothetical protein
- PA1137: oxidoreductase [Energy production and conversion]
- PA2662: hypothetical protein [Inorganic ion transport and metabolism]
- ppyR (PA2663): psl and pyoverdine operon regulator PpyR
- fhp (PA2664): flavohemoprotein [Energy production and conversion]
- PA3303a: hypothetical protein [Function unknown]
- nosR (PA3391): regulatory protein NosR [Energy production and conversion]
- nosZ (PA3392): nitrous-oxide reductase [Energy production and conversion]
- nosD (PA3393): copper-binding periplasmic protein [Inorganic ion transport and metabolism]
- nosF (PA3394): copper ABC transporter ATP-binding protein [Defense mechanisms]
- nosY (PA3395): membrane protein NosY [Function unknown]
- nosL (PA3396): acessory protein NosL [Energy production and conversion]
- PA3913: protease [Post-translational modification, protein turnover,and chaperones]

iModulon: Anr-2 iModulon
Regulator: NorR or Dnr
Function: Molybdenum cofactor biosynthesis
Category: Amino Acid and Nucleotide Biosynthesis
Overlap with the known regulon: precision 57%, recall 74%
